# GRHL3 (grainyhead like transcription factor 3)

Organism: Homo sapiens
Source: ChEA3 tissue library, osteoblast
Content: genes co-expressed with the factor in samples of this tissue

Co-expressed genes (300):
OR7E11P, EEF1A1, F11R, TUBB4A, FAM163A, AC243790.1, JUP, FMNL1, TMEM215, CASR, INPP5D, NLRP3, GOT2, AIF1L, DENND1C, EEF1G, LPAR3, TP53, GAPDH, PPY, RPS17P11, UCP2, MRPL49, PDE2A, UBB,
QARS, DMBT1, FOXA3, HCK, NIPSNAP1, CADM4, MERTK, RPS6KA1, DCTN2, ARAP2, XXBAC-BPG181B23.6, EIF4A1P10, AHCY, VPS33A, ILRUN, CCL8, LARGE2, NELFE, RSAD2, UQCRC1, RP11-544M22.13, DEFA9P, EFNA1, ZYG11A, RTCB,
ADSL, USP39, ERAL1, GFRA3, CLPSL2, CCL4, HES7, EIF3D, GTF3C5, RPL7A, DEFA8P, CYP2S1, PPIA, CPVL, XRCC6, PSMD3, CKMT1A, HACL1, HPCA, MCRS1, HID1, GABRD, MICB, IFNLR1, NKX2-6,
ETV4, TNIP1, NUP210, EEFSEC, MRPL38, RPS3AP5, NUP88, PLEKHB1, USP18, CAPG, EIF4A1P2, ANKK1, PSME1, NPFFR2, PKM, PLS1, RPS3, RUVBL1, KCNAB3, CCT7, UTP4, SLC25A3, DRG2, EIF4A1, MCM2,
RP11-5P18.10, ABI3, RAB39A, KYAT1, IMPDH2, TUFM, GSS, RUVBL2, ST8SIA6, GART, UGT3A2, MX1, GATB, NELFCD, RACK1, EFTUD2, PSMD13, SENP3, ACOD1, TNFRSF8, ARRB2, RASSF10, SPINT1, KLHDC3, NUP93,
SLFN13, UBL7, ATPAF2, DRD2, MFSD6L, SOX7, ANAPC7, PPP1CA, HCAR3, NDUFV1, CSTF1, UQCRC2, UBD, OAS2, APEH, RPS3A, CLDN5, CCT4, MTCH1, CDK4, RBPMS2, MRPS2, GPS1, HDAC3, IL20,
KCTD14, TRAP1, ELAC2, INAVA, CPNE1, NOD2, CYFIP2, IL1A, RPA1, STOX1, SINHCAF, PRMT5, SPANXA1, SPANXA2, UCP1, FDFT1, TK1, RASGEF1C, NEK2P2, MACROH2A1, OASL, AGBL5, MLH1, SLC37A4, RP11-736N17.11,
SHMT1, FKBP4, FETUB, SMARCB1, RP5-961K14.1, RPS6, DRG1, EIF3L, SNX17, C12orf43, POLD2, POC1A, PRKCQ, MYRF, ATG7, HERC5, ACAD9, HPCAL4, CDIP1, FOXRED1, METTL2A, TBL3, MRPS27, MRPL37, NUP85,
SLC38A3, SUCLG1, RAE1, ALOX5, EXOSC2, CWF19L1, GPN1, CCNB1, SPAG11A, IFIT1, FAM53C, ZDHHC22, DNAJC18, RPSA, SARS2, CNOT10, EMID1, HADHA, POLE3, SH3BP1, AC092570.3, SLC25A5, XAB2, FN3KRP, ILF2,
COPS6, HSD17B8, SCN4B, CUEDC2, RPA2, NIF3L1, SF3A3, IFIT3, PRPF6, FIBP, CDT1, PRIM2, IL2RB, JMJD7, BAG6, WRAP53, PSMF1, MAF1, POLDIP2, FANCG, XRCC3, CSNK2B, FCMR, HDGF, PCIF1,
H1-0, MYO5C, TMCC3, CCT3, GEMIN4, MTHFD1, INPP5J, RPL4, ULK4P3, NRGN, RFC5, DDX56, IP6K1, CDK5RAP1, GRK6, CCT2, PTMA, PIANP, PHB2, UNG, PIK3R5, SNX11, MRPS18B, THEM6, CIAPIN1,
REEP2, SDHC, DDX28, HMMR, MCM5, SIRPG, TUBB4B, CCL2, EHD4, YJU2, DHRS13, KRT18P17, OAS1, TRUB2, TRIM21, CDC20, SHKBP1, DEFA11P, CAPSL, DERL3, SNRPB, PRPF19, ATP5F1B, PUF60, GTPBP6
